Gene list: SNU-503
Species: Homo sapiens
Database: Enrichr library DepMap WG CRISPR Screens Broad CellLines 2019
Set type: genes whose CRISPR knockout reduces the fitness of a cancer cell line
Resource: https://depmap.org/

Genes (282):
ABHD17A, ADAT3, ADNP, AHR, AIP, ANKS6, AP3M2, APC, ARF6, ARHGEF11, ARID1A, ARMC5, ARNT, ATG2A, ATP1B3, ATP5F1A, ATP5PB, ATP5PF, ATP5PO, B3GNT3, B4GALT3, BCAN, BECN1, BIRC6, BRAT1,
BRD2, BTAF1, C3orf38, C8orf33, CA5A, CAB39, CAMLG, CBLN1, CCDC12, CCDC137, CCDC77, CCNC, CCND3, CCP110, CD46, CDC42SE1, CDK4, CEP135, CEP152, CEP55, CEP68, CHLSN, CHTOP, CLK2, CLPB,
CLPS, COA6, COX11, COX19, COX6A1, CPAMD8, CR1L, CS, CSDE1, CTBP2, CTC1, CTDNEP1, CTNNB1, CTU1, CYFIP1, CYLD, DARS2, DCAF6, DDA1, DIAPH3, DIDO1, DMRTA2, DNAJA1, DNAJB11, DNAJB6,
DNAJC19, DNM1, DPF2, DPH1, DPH2, DPH5, DPPA2, DPPA5, DROSHA, ECM1, EED, ELOF1, ELP4, ENSA, EP300, EPC2, ERBB2, ESPN, FAAP20, FABP5, FAM120A2P, FANCC, FBP1, FDFT1, FIG4,
FLII, FOSL2, FOXE1, FOXL2, FRG1, GABPB2, GCSH, GLRX3, GPR61, GTSE1, H2BC15, H2BC18, HAPLN2, HAX1, HDAC4, HNRNPA2B1, HNRNPCL1, HS6ST1, IER3IP1, INTS12, KCNJ9, KHDC4, KIF20B, KLF5, KLF7,
KLHDC8A, KRTAP15-1, KRTCAP2, LARP1, LCE1E, LINC02875, LST1, LTBP3, LURAP1, MAP1LC3B, MAST3, MCM10, MED15, MED16, MED23, MED24, METTL23, MEX3A, MIIP, MINDY1, MRM2, MRPL23, MRPL24, MRPL37, MRPL46,
MRPS2, MYO9B, MZF1, NDUFB3, NDUFB7, NDUFS1, NDUFS8, NES, NFATC2IP, NFE2L2, NFKBIA, NGDN, NIPBL, NR0B2, NSUN4, NUFIP1, OGFR, OR4N2, OR7G2, OSBP, OTX1, OXA1L, PALB2, PAQR6, PCM1,
PDCD6IP, PEAR1, PEX1, PEX11B, PFDN4, PGPEP1, PIP5K1A, PLEKHN1, POLE3, PRAMEF17, PTPRU, PYGO2, RAB35, RAB4A, RARG, RBM18, RBM33, RBM4, RBSN, RBX1, REXO2, RFK, RIIAD1, RNF123, RPUSD4,
S100A2, SAMD4B, SAP130, SBK1, SCNM1, SELENBP1, SETD1B, SH3GL1, SHE, SLAMF1, SLC16A5, SLC25A28, SLC33A1, SLC35G6, SLC39A10, SLC3A2, SLC4A5, SMARCA4, SMARCD1, SMUG1, SNRPA, SOX2, SP2, SPDYE1, SPICE1,
SSB, STN1, SUCO, SUPT20H, TADA1, TADA2B, TAF12, TAF13, TAF3, TAF4, TAF5L, TAF6L, TAPT1, TEKT2, TFAP4, TIMM17A, TIPRL, TM7SF2, TMEM127, TMEM167A, TNFSF10, TP63, TREML2, TRIM37, TRIM46,
TRIT1, TRNAU1AP, TRNP1, TSACC, TSC2, TTC24, TULP1, UBA6, UBE2Q1, UMPS, UPF3A, UQCC2, USP21, UVRAG, VAC14, VPS72, WAPL, WARS2, WBP1L, WDR48, WDR54, WRAP73, YME1L1, YTHDF2, YWHAZ,
ZC3H11A, ZNF169, ZNF335, ZNF469, ZNF506, ZNF629, ZNF728
